Compound: disulfiram
Species: Homo sapiens
Database: DrugCentral

Targets (33):
- ADORA3 (adenosine A3 receptor): pKi 6.697; gpcr
- ADRA2A (adrenoceptor alpha 2A): pKi 5.735; gpcr
- ADRA2B (adrenoceptor alpha 2B): pKi 5.833; gpcr
- ALDH2 (aldehyde dehydrogenase 2 family member): inhibitor; mechanism of action; enzyme
- CCR2 (C-C motif chemokine receptor 2): pKi 6.02; gpcr
- CCR4 (C-C motif chemokine receptor 4): pKi 5.357; gpcr
- CCR5 (C-C motif chemokine receptor 5): pKi 4.738; gpcr
- CXCR2 (C-X-C motif chemokine receptor 2): pKi 5.376; gpcr
- CYP1A2 (cytochrome P450 family 1 subfamily A member 2): pIC50 5.398; enzyme
- DRD1 (dopamine receptor D1): pKi 5.967; gpcr
- DRD2 (dopamine receptor D2): pKi 5.115; gpcr
- DRD3 (dopamine receptor D3): pKi 6.434; gpcr
- DRD4 (dopamine receptor D4): pKi 5.957; gpcr
- EHMT1 (euchromatic histone lysine methyltransferase 1): pIC50 5.8; enzyme
- EHMT2 (euchromatic histone lysine methyltransferase 2): pIC50 6.22; enzyme
- GSDMD (gasdermin D): pIC50 6.4; unclassified
- HTR2B (5-hydroxytryptamine receptor 2B): pKi 4.658; gpcr
- HTR6 (5-hydroxytryptamine receptor 6): pKi 5.129; gpcr
- KDM5A (lysine demethylase 5A): pIC50 5; enzyme
- LOX (lysyl oxidase): pIC50 6.5; enzyme
- LOXL2 (lysyl oxidase like 2): pIC50 6.82; enzyme
- LOXL3 (lysyl oxidase like 3): pIC50 7.03; enzyme
- LOXL4 (lysyl oxidase like 4): pIC50 7.23; enzyme
- MAOA (monoamine oxidase A): pIC50 4.862; enzyme
- MAPK3 (mitogen-activated protein kinase 3): pIC50 5.821; kinase
- MGLL (monoglyceride lipase): pIC50 5.9; enzyme
- OPRK1 (opioid receptor kappa 1): pKi 5.612; gpcr
- OPRM1 (opioid receptor mu 1): pKi 5.846; gpcr
- PDE4A (phosphodiesterase 4A): pIC50 5.319; enzyme
- SLC28A1 (solute carrier family 28 member 1): pKi 5.237; transporter
- SLC6A2 (solute carrier family 6 member 2): pKi 4.156; transporter
- SLC6A3 (solute carrier family 6 member 3): pKi 5.434; transporter
- TSPO (translocator protein): transporter
